Organism: Caenorhabditis elegans
Source: WormEnrichr library Anatomic Associations WormBase 2018
Set type: genes associated with an anatomical structure

Genes (18):
ptr-6, fkh-9, sox-2, nsy-4, alg-1, egl-44, vab-3, F22B7.9, nhr-41, uba-1, pkc-3, pcbd-1, qdpr-1, ztf-6, itr-1, alg-2, mcp-1, gei-18

Gene set: anterior hypodermis(WBbt:0005373)
